Disease: Congenital Disorder of Glycosylation Type IIaa
Species: Homo sapiens
Database: Rat Genome Database disease ontology annotations
Description: An autosomal recessive disorder characterized by infantile mortality due to liver disease, skeletal abnormalities, and protein glycosylation defects. Caused by homozygous mutation in the STX5 gene on chromosome 11q12.
Identifier: DOID:9007649
Synonyms: CDG2AA; CDG IIaa; CDGIIAA
Parent terms: is a congenital disorder of glycosylation type II
Evidence codes: IAGP association of genotype and phenotype

Genes annotated directly (1):
- STX5 (syntaxin 5): IAGP from OMIM
